Glutathione conjugation
Rattus norvegicus, Reactome, Enrichment Map gene sets

Identifier: R-RNO-156590.1
Note: members projected from human orthologs

Genes (37):
- Gsto1 (glutathione S-transferase omega 1)
- AC097845.1
- Gstp1 (glutathione S-transferase pi 1)
- Gstz1 (glutathione S-transferase zeta 1)
- Gstk1 (glutathione S-transferase kappa 1)
- Mgst3 (microsomal glutathione S-transferase 3)
- Gsta3 (glutathione S-transferase alpha 3)
- Gstm3 (glutathione S-transferase mu 3)
- Hpgds (hematopoietic prostaglandin D synthase)
- Gsto2 (glutathione S-transferase omega 2)
- Gsta2 (glutathione S-transferase alpha 2)
- Gstm4 (glutathione S-transferase mu 4)
- Gstt2 (glutathione S-transferase theta 2)
- Mgst1 (microsomal glutathione S-transferase 1)
- Mgst2 (microsomal glutathione S-transferase 2)
- Gstm5 (glutathione S-transferase, mu 5)
- Oplah (5-oxoprolinase (ATP-hydrolysing))
- Chac1 (ChaC glutathione-specific gamma-glutamylcyclotransferase 1)
- Ggct (gamma-glutamyl cyclotransferase)
- Gsta1 (glutathione S-transferase alpha 1)
- Ggt7 (gamma-glutamyltransferase 7)
- Gsta5 (glutathione S-transferase alpha 5)
- Gstt1 (glutathione S-transferase theta 1)
- Gss (glutathione synthetase)
- Gclc (glutamate-cysteine ligase, catalytic subunit)
- Ggt1 (gamma-glutamyltransferase 1)
- Esd (esterase D)
- Gstm2 (glutathione S-transferase mu 2)
- Chac2 (ChaC glutathione specific gamma-glutamylcyclotransferase 2)
- Gsta6 (glutathione S-transferase alpha 6)
- Ggt6 (gamma-glutamyl transferase 6)
- Gstm1 (glutathione S-transferase mu 1)
- Ggt5 (gamma-glutamyltransferase 5)
- Akr1a1 (aldo-keto reductase family 1 member A1)
- Gclm (glutamate cysteine ligase, modifier subunit)
- Cndp2 (carnosine dipeptidase 2)
- Gstm7 (glutathione S-transferase, mu 7)
